Joubert syndrome 31
Homo sapiens, GenCC gene-disease validity submissions

Identifier: MONDO:0033310

Genes (1):
- CEP120 (centrosomal protein 120): strong (autosomal recessive, Labcorp Genetics (formerly Invitae)) PMID:476410 PMID:25251415
